microRNA set: CNOT4
Species: Homo sapiens
Database: miEAA, NPInter precursor

microRNAs (2):
hsa-mir-150, hsa-mir-320a
